# metal resistance: increased (copper atom)

Organism: Saccharomyces cerevisiae S288C
Source: Saccharomyces Genome Database phenotype annotations

Genes whose perturbation gives this phenotype (3):
- NAM7 (ATP-dependent RNA helicase NAM7): null, classical genetics PMID:23450501; null, classical genetics, complete minimal PMID:33955055
- NMD2 (Nmd2p): null, classical genetics PMID:23450501
- UPF3 (Upf3p): null, classical genetics PMID:23450501

Parent terms: is a metal resistance: increased
